Set: masseter
Species: Homo sapiens
Database: Harmonizome dataset TISSUES Text-mining Tissue Protein Expression Evidence Scores
Description: A thick muscle in the cheek that closes the jaws during chewing. (BRENDA Tissue and Enzyme Source Ontology, BTO_0001755)
Set type: tissue
Association: protein-tissue associations from automated text-mining of biomedical literature
Measurement: association by text-mining

Genes (200):
MYH6, MYBPC1, MYH1, DNAH8, MSTN, MYO1H, MUSK, FAT1, BAG2, MYH8, MYH4, TPM2, MIS18BP1, MYH3, BAG1, MYL5, CXCL17, MYF6, KRT79, OMD, NOTCH1, MYOG, MYL1, P2RX3, TRPV1,
PIK3C2A, LCN6, MB, EIF4EBP1, FOS, TPM1, CRYBA4, CDIP1, DMD, ACOT12, MDFI, FGF7, CS, MYBPC2, MYOD1, FGB, GRM5, EIF2AK3, ATP2A1, RAB24, HTR1E, SENP3, NT5M, RPS6, ZFPM1,
HDC, TAC1, MYBPH, SLC17A5, PDLIM3, TRIP12, MYL4, NAALAD2, CAST, PRSS21, IGFBP6, TLN2, MYL2, EIF4G1, ATP2A3, PABPN1, NOMO1, CTSC, CALCA, GRIN2B, ACSBG1, TOX4, HTR3A, MYBPC3, MYF5,
TPM3, MLC1, FCGR1A, PRKAG3, ATP2A2, MMP2, TNNI2, IDH2, EEF2, AURKAIP1, SGPL1, CAPNS1, PSMB1, PAX7, MTOR, NGF, AQP10, SUGP1, MDH2, RYR1, CHRNA4, MAP6, PYGB, PYGL, PYGM,
SRL, CST7, MYO1E, MYO1C, NPY, LBX1, TEAD2, TNNI1, ATP2B4, MIR10A, NPS, ITGA7, NTF3, TLN1, SLN, DKKL1, PER1, BLK, CAPN2, BCAT2, GRM1, PSMB4, LCA10, LBR, MAF,
IDH3G, DLX6, DUOXA1, ASIC3, OPRM1, ACTA1, BCAT1, GRIN2A, IDH3A, MDH1, NCOA1, TCF21, IGF1, IDH3B, TNNT2, KL, GCH1, ACAA1, CA3, MYH2, GRIN1, FBXO32, SHF, MYOM2, UBTF,
ACSS2, TNNT1, ECM1, INS, IGFBP3, MYL3, BMP7, SLC17A7, DST, SEPTIN4, AKT1, HTR2A, IMPA1, TSKU, SIX5, PFKM, AMPD1, ACHE, BCS1L, IGFBP1, PEG3, SRMS, SLC17A6, EIF4E, CKMT1A,
MON1A, BIN1, PVALB, IGLL5, ISL1, CKMT2, ATM, C1QTNF5, AGL, ENO3, IGF1R, CRYGD, RICTOR, TIMP1, RYR3, ACVR1, NOVA2, IL6, POMC, MARCHF7, ATP2B1, MTM1, CKMT1B, ZYX, LDHA
